Relations of Homo sapiens WWTR1 in curated interaction databases, through Pathway Commons

WWTR1 interacts with AMOT (IntAct/BioGRID) [PMID 20972459, 26186194, 33961781]; AMOTL1 (IntAct/BioGRID) [PMID 20972459, 26186194]; APEX1 (BioGRID) [PMID 28986522]; ARRDC3 (BioGRID) [PMID 33722977]; AXIN1 (IntAct) [PMID 24976009]; BTRC (IntAct/BioGRID) [PMID 20412773, 21189257, 22078877, 25900982, 26091241, 26116754 and 5 more]; C1orf74 (IntAct/BioGRID) [PMID 32296183]; CCAR1 (IntAct) [PMID 20594350]; CCT2 (IntAct) [PMID 23245942]; CTNNB1 (IntAct) [PMID 22234184, 23245942]; DAPK1 (IntAct/BioGRID) [PMID 29513927]; DCAF12 (BioGRID) [PMID 31857346]; DDX17 (IntAct) [PMID 24581491]; DTX2 (BioGRID) [PMID 35198878]; DVL1 (IntAct/BioGRID) [PMID 20412773]; DVL2 (IntAct/BioGRID) [PMID 20412773]; DVL3 (IntAct/BioGRID) [PMID 20412773]; FBXW11 (BioGRID) [PMID 26186194, 33961781]; H4C1 (BioGRID) [PMID 30804502]; H4C11 (BioGRID) [PMID 30804502]; H4C12 (BioGRID) [PMID 30804502]; H4C13 (BioGRID) [PMID 30804502]; H4C14 (BioGRID) [PMID 30804502]; H4C15 (BioGRID) [PMID 30804502]; H4C16 (BioGRID) [PMID 30804502].
WWTR1 interacts with H4C2 (BioGRID) [PMID 30804502]; H4C3 (BioGRID) [PMID 30804502]; H4C4 (BioGRID) [PMID 30804502]; H4C5 (BioGRID) [PMID 30804502]; H4C6 (BioGRID) [PMID 30804502]; H4C8 (BioGRID) [PMID 30804502]; H4C9 (BioGRID) [PMID 30804502]; HDAC9 (BioGRID) [PMID 25760078]; HIF1A (BioGRID) [PMID 25447306]; IL16 (IntAct/BioGRID) [PMID 32296183]; JUP (IntAct) [PMID 23245942]; KLF5 (BioGRID) [PMID 22045023]; LATS1 (IntAct/BioGRID) [PMID 20412773, 21555462, 22078877, 26116754, 27847303, 29787761]; LATS2 (BioGRID) [PMID 25670202]; MAP3K2 (BioGRID) [PMID 33571521]; MAP3K3 (BioGRID) [PMID 33571521]; MED28 (IntAct/BioGRID) [PMID 16964398]; MFHAS1 (IntAct/BioGRID) [PMID 29513927]; NHERF2 (IntAct/BioGRID/HPRD) [PMID 11118213, 33961781]; NKX2-1 (HPRD) [PMID 14970209]; NOTCH1 (IntAct/BioGRID) [PMID 23022380]; NUDT21 (IntAct) [PMID 20972459]; NUP35 (BioGRID) [PMID 32344865]; OTUB2 (BioGRID) [PMID 30472188]; PAX3 (HPRD) [PMID 16300735].
WWTR1 interacts with PPP1CA (BioGRID) [PMID 21189257, 26116754]; PRRG2 (IntAct/BioGRID) [PMID 23873930]; PRRG4 (IntAct/BioGRID) [PMID 23873930]; PSMA1 (BioGRID) [PMID 36424389]; RTN4 (IntAct) [PMID 25416956]; RTN4IP1 (IntAct/BioGRID) [PMID 32296183]; RUNX1 (IntAct/HPRD) [PMID 11118213]; SCRIB (IntAct) [PMID 22078877, 29144123, 30126976]; SHANK1 (IntAct) [PMID 29144123, 30126976]; SNTA1 (IntAct) [PMID 29144123, 30126976]; STK3 (IntAct) [PMID 22078877]; SUMO3 (BioGRID) [PMID 30472188]; TCP11L1 (IntAct/BioGRID) [PMID 32296183]; TEAD1 (IntAct/BioGRID) [PMID 25796446, 26186194, 28514442, 32296183, 33961781]; TEAD2 (IntAct/BioGRID) [PMID 25609649, 28514442, 32296183, 33961781]; TEAD3 (IntAct/BioGRID/HPRD) [PMID 16189514, 26186194, 28514442, 31515488, 33961781]; TEAD4 (IntAct/BioGRID/HPRD) [PMID 16189514, 20972459, 25670202, 26116754, 26186194, 28514442 and 5 more]; TJP1 (IntAct) [PMID 20850437]; TJP2 (IntAct) [PMID 20850437]; TP53BP2 (BioGRID) [PMID 21189257]; TRIM25 (BioGRID) [PMID 29117863]; USP10 (BioGRID) [PMID 32217697]; USP39 (BioGRID) [PMID 31332287]; USP7 (BioGRID) [PMID 35931679]; WBP2 (IntAct/BioGRID) [PMID 20972459, 27578003].
WWTR1 interacts with WNK1 (IntAct) [PMID 20936779]; YAP1 (IntAct) [PMID 24976009]; YBX1 (IntAct) [PMID 20972459]; YWHAB (BioGRID) [PMID 33961781]; YWHAE (IntAct/BioGRID/HPRD) [PMID 11118213, 16099986, 18227151, 20936779, 21189257, 25961935 and 1 more]; YWHAG (IntAct/BioGRID) [PMID 20936779, 28514442, 33961781, 36931259]; YWHAH (IntAct/BioGRID) [PMID 28514442, 33961781, 36931259]; YWHAQ (IntAct/BioGRID) [PMID 21555462, 28514442, 33961781, 36931259]; YWHAZ (IntAct/BioGRID) [PMID 11118213, 20936779].
WWTR1 is in a complex with EP300 (CORUM) [PMID 16332960]; KAT2B (CORUM) [PMID 16332960]; MED15 (CORUM) [PMID 18568018]; NEK8 (CORUM) [PMID 23026745]; NFAT5 (CORUM) [PMID 23045390]; SMAD2 (CORUM) [PMID 18568018]; SMAD3 (CORUM) [PMID 18568018]; SMAD4 (CORUM) [PMID 18568018]; TBX5 (CORUM) [PMID 16332960]; YAP1 (CORUM) [PMID 16332960]; YWHAQ (CORUM) [PMID 21555462].